antibody staining increased WBPhenotype:0000426
Caenorhabditis elegans, WormEnrichr library RNAi Phenotypes WormBase 2018

Set type: genes associated with a phenotype

Genes (11):
- top-3A (DNA topoisomerase 3)
- Y54E10A.6 (B3/B4 tRNA-binding domain-containing protein)
- skr-1 (Skp1-related protein)
- W03C9.5 (PTK2)
- sod-1 (Superoxide dismutase)
- rbx-1 (RING-box protein 1)
- met-2 (Histone-lysine N-methyltransferase met-2)
- pola-1 (DNA polymerase)
- vab-1 (Ephrin receptor 1)
- rab-7 (Ras-related protein Rab-7a)
- sod-5 (Superoxide dismutase)
